Organism: Homo sapiens
Source: Harmonizome dataset GO Cellular Component Annotations 2015
Set type: cellular component

Genes (13):
- TLN2 (talin 2)
- CTNNA3 (catenin alpha 3)
- JUP (junction plakoglobin)
- NRAP (nebulin related anchoring protein)
- DSP (desmoplakin)
- CDH2 (cadherin 2)
- VCL (vinculin)
- SPTAN1 (spectrin alpha, non-erythrocytic 1)
- DES (desmin)
- ACTN1 (actinin alpha 1)
- GJA1 (gap junction protein alpha 1)
- CTNNB1 (catenin beta 1)
- XIRP1 (xin actin binding repeat containing 1)

Set: fascia adherens
A cell-cell adherens junction that contains the transmembrane protein N-cadherin, which interacts with identical molecules from neighboring cells to form a tight mechanical intercellular link; forms a large portion of the intercalated disc, the structure at which myofibrils terminate in cardiomyocytes. (Gene Ontology, GO_0005916)
Link: http://amigo.geneontology.org/amigo/term/GO:0005916
